Organism: Mus musculus (genes given as human orthologs)
Source: ChEA3, literature ChIP-seq library
Content: genes bound by the factor in one published ChIP-seq study

Putative targets (1218):
ABCA2, ABCB8, ABCC1, ABCD3, ABHD16A, ABI2, ABI3, ABL1, ABTB1, ACAP3, ACBD3, ACBD6, ACHE, ACOD1, ACOT4, ACSS2, ACVR1B, ADAMTS4, ADAMTSL4, ADCY10, ADCY6, ADCY7, ADD1, ADGRG1, ADGRG3,
ADGRL1, ADIPOR1, ADO, AGAP2, AGPAT1, AGPAT5, AGRP, AHDC1, AIF1, AIM2, AKAP9, AKIRIN2, ALG11, ALG14, ALKBH7, ALS2, AMDHD2, AMMECR1L, ANGEL2, ANKHD1, ANKMY2, ANKRD1, ANKRD27, ANKRD36, ANKRD61,
ANKZF1, ANTKMT, ANXA10, ANXA9, AP1G1, AP1M1, AP2A2, AP2B1, AP2M1, AP3B1, AP5M1, ARAP1, ARF6, ARHGAP1, ARHGAP45, ARHGEF1, ARHGEF3, ARHGEF4, ARID3B, ARID3C, ARID5A, ARL3, ARL6IP5, ARPC2, ARPC5L,
ARRB1, ARRDC3, ART4, ARTN, ASB1, ASB13, ASCC2, ASCL3, ASIC4, ASPHD2, ASTL, ATG2A, ATMIN, ATP13A2, ATP1B1, ATP2A3, ATP5PD, ATP6V0A1, ATP6V0A2, ATP6V0E1, ATRIP, AXL, B9D2, BAHCC1, BAIAP2,
BAX, BAZ1B, BBC3, BCAS3, BCL2L11, BCS1L, BEX3, BHLHE41, BICDL1, BIN3, BLTP3A, BNC1, BORCS5, BPGM, BRAP, BRINP1, BSCL2, BTG1, BTG4, BYSL, C1D, C2CD4D, CABYR, CAGE1, CALM2,
CAMLG, CAMTA1, CANX, CAP2, CAPN12, CAPN13, CAPRIN1, CARNS1, CBR1, CBX8, CCDC12, CCDC134, CCDC163, CCDC18, CCDC25, CCDC27, CCDC9, CCDC93, CCL7, CCND3, CCNL2, CCR2, CCR7, CCT5, CCT7,
CCT8, CD151, CD244, CD28, CD300LD, CD34, CD46, CD68, CD80, CD81, CD84, CDC37, CDC5L, CDCP2, CDH5, CDHR4, CDK4, CDK5RAP3, CDKL3, CDKN1B, CDKN2D, CEACAM1, CEACAM16, CEBPD, CEBPE,
CELA1, CELSR1, CENPM, CENPN, CENPU, CEP70, CERS2, CFAP70, CGGBP1, CGRRF1, CHCHD5, CHD1, CHEK2, CHFR, CHPF2, CHST12, CIAO3, CILK1, CIRBP, CISD3, CIZ1, CKAP4, CLEC1A, CLEC4D, CLIC1,
CLIC5, CLPB, CMTM8, CNGA3, CNIH4, CNOT8, CNOT9, CNR2, CNRIP1, CNST, COLGALT1, COLQ, COMMD7, COMMD9, COMTD1, COPS4, COPS7B, CORO1A, COTL1, COX20, COX5B, COX7A1, COXFA4L2, CPT1A, CRACR2A,
CREB3, CREBL2, CRELD2, CRLF2, CRYBA4, CRYGD, CSDC2, CSF2RA, CSF2RB, CSNK1A1, CSNK1E, CSNK1G2, CSNK2B, CTDSPL, CTTNBP2NL, CUL5, CUTA, CUTC, CUX1, CWF19L1, CXCR4, CXXC1, CXXC4, CYB5B, CYP17A1,
CYP46A1, CYP8B1, D2HGDH, DAP, DAPK3, DARS1, DCAF10, DCAF11, DCAF13, DCAF4, DCAF8, DCAKD, DCLRE1B, DCST1, DCSTAMP, DCTN2, DCTN5, DDA1, DDI2, DDIT3, DDX21, DDX28, DEF6, DEFB130A, DENND10,
DENND2C, DENND6A, DEPDC1B, DGAT2, DGUOK, DHCR24, DHRS3, DIP2B, DLGAP1, DLGAP4, DLL4, DMWD, DNAAF5, DNAJB1, DNAJB2, DNAJB8, DNAJC17, DNAJC3, DNASE1, DNASE1L1, DNTT, DOCK8, DOHH, DOK2, DOP1A,
DPP9, DRC10, DRC3, DRC7, DRC8, DSTYK, DTD1, DTX2, DUSP1, DUSP2, DUSP6, DYM, DYNC1LI1, DYNLT2, DYNLT4, DYRK1A, DYRK3, E2F2, E2F5, EAF1, ECI1, EFCC1, EGLN2, EHBP1, EHMT2,
EIF2AK3, EIF4A2, EIF4B, EIF4E2, EIF5A, EIF5B, ELAC2, ELL, ELMO1, ELMO2, EMILIN1, EMILIN2, EMP1, EMP3, ENPP5, ENPP7, EPHA1, EPHB2, EPRS1, ERCC5, ERGIC1, ERO1B, ETFB, ETNK1, EVI2A,
EVI5, EVI5L, EXOC1, EXOC3L1, EXOSC3, EYA2, F11R, F2RL2, F2RL3, FADD, FAM107B, FAM110A, FAM174A, FAM43A, FAM53B, FANCE, FAT2, FBXL22, FBXO34, FBXO36, FBXO46, FCHSD2, FCRLB, FGL2, FHAD1,
FHIP2B, FHL3, FICD, FIP1L1, FNBP1L, FNDC4, FNDC7, FOXS1, FRS2, FSHR, FUBP3, FUT7, FYN, GANC, GARIN5A, GBF1, GBX1, GCAT, GCNT2, GCSH, GET1, GFI1, GFOD1, GFRA2, GGNBP2,
GIMAP4, GIMAP6, GIN1, GLRX, GLRX2, GM2A, GMFG, GNA11, GNGT2, GNL1, GOLPH3, GOLT1B, GP9, GPBAR1, GPN2, GPN3, GPR3, GPR39, GPR65, GPR84, GPSM1, GPSM3, GRAP, GRAP2, GRB2,
GRM2, GSE1, GSG1, GTF2H1, GTF2H3, GUF1, H1-2, H2BP2, HACL2, HADHB, HAVCR2, HCFC2, HCST, HDLBP, HECTD3, HES1, HES6, HEXD, HEXIM2, HIBCH, HIVEP3, HJURP, HMG20A, HMGA2, HMGXB3,
HMOX1, HNRNPH3, HOOK3, HOXA7, HP1BP3, HPS5, HRH2, HSDL2, HSF1, HTRA3, HTT, ICAM5, ID1, IER3IP1, IER5, IFNA13, IFNAR2, IFT140, IGF2BP2, IGFBP4, IKZF2, IL10RA, IL12RB1, IL17RA, IL1A,
IL1B, IL1R1, IL2, IL21R, IL33R, IL3RA, ILF3, ILKAP, INF2, ING3, ING4, INO80C, INSIG1, INTS10, INTS7, INTS9, IQGAP1, IRAG2, IRF1, IRF2, ISCA2, ITGA5, ITGAE, ITGAX, ITGB2,
ITGB3, ITPKB, ITSN2, JAG2, JARID2, JUNB, KAT2B, KAT6A, KCMF1, KCNH4, KCNJ12, KCTD12, KCTD20, KCTD4, KCTD7, KDM4A, KDM4B, KDM5B, KDM6A, KEAP1, KIDINS220, KIF17, KIF18A, KIF21B, KIFC1,
KIN, KIZ, KLC4, KLHL10, KLHL22, KLHL27, KLHL36, KLHL7, KLK10, KMT2B, KRIT1, KRTCAP2, LAPTM5, LENG8, LHX2, LIAS, LILRB4, LIN7B, LIX1, LIX1L, LMBRD1, LPAR5, LPIN2, LPO, LPXN,
LRP6, LRR1, LRRC15, LRRC24, LRRC25, LRRC8D, LRRFIP1, LRRFIP2, LRRTM2, LSM4, LSS, LTA4H, LTB, LTC4S, LTF, LTO1, LUC7L, LY6G6F, LYL1, MAF, MAFB, MAFK, MALAT1, MAP2K3, MAP2K7,
MAP3K11, MAP3K2, MAP3K3, MAP3K5, MAP4K4, MAPK14, MAPKBP1, MAPRE1, MAPRE2, MARS2, MASP2, MAST1, MATK, MAX, MCEE, MCFD2, MCM5, MCM8, MCRIP1, MCU, MDGA1, MED10, MED20, MED27, MED29,
MEFV, METTL21A, MFNG, MGAT5, MGST2, MICALL2, MICU3, MINDY1, MINK1, MIR142, MIR208B, MIR21, MIR26B, MIR339, MIR34A, MIR34B, MIR423, MIR874, MLLT1, MLLT11, MLYCD, MNT, MOB1A, MPV17L, MRPL1,
MRPL23, MRPL4, MRPL45, MRPL51, MRPS14, MRPS31, MRRF, MSH5, MSLNL, MTF2, MTFR2, MTHFR, MTMR6, MUC1, MUCL3, MXD3, MYCBP, MYH3, MYL11, MYO1C, MYO5A, MYO9B, MZF1, NAB1, NAB2,
NABP1, NACA, NACAD, NAIF1, NANS, NARF, NBEAL1, NCAPD3, NCF4, NCK2, NDUFA11, NDUFB10, NDUFV1, NEK6, NEK7, NEU2, NEURL3, NFIL3, NFIX, NFKBIE, NFKBIL1, NFKBIZ, NFX1, NGLY1, NIBAN1,
NINJ1, NISCH, NKG7, NKTR, NLRP3, NME3, NOCT, NOL8, NOTCH3, NPDC1, NR1D1, NR1H2, NRSN2, NSFL1C, NSMCE1, NT5C2, NTHL1, NUDCD2, NUDT3, NUP107, NUP160, NUP188, NUPR1, NWD1, OCIAD1,
ODAD4, ODF4, OGFOD2, ORC1, ORMDL3, OSBP, OSBP2, OSBPL2, OSBPL8, OSCAR, OSTM1, OTOP1, OTOS, OTUD4, OTULIN, OXCT1, P2RX5, P2RY13, P3H3, PACC1, PADI1, PADI2, PADI3, PADI4, PAIP1,
PAK4, PALLD, PALM, PALS1, PAN3, PAQR7, PARD6A, PARP16, PARVG, PCNX1, PCYT1A, PDCL3, PDE4A, PDGFRB, PDK1, PDS5B, PER2, PEX1, PEX10, PF4, PGAM1, PGAP3, PGK1, PGM2, PGS1,
PHACTR2, PHF21A, PHKB, PHLDA3, PI16, PICALM, PIGG, PIGM, PIGP, PIGS, PIK3IP1, PIM3, PIP4P2, PIP5K1C, PISD, PITPNA, PITPNB, PKDCC, PKIG, PKMYT1, PKNOX1, PLA2G15, PLCB2, PLCL2, PLEKHO2,
PLIN3, PLOD1, PLOD3, PLVAP, PLXNA3, PNPLA5, PNPLA7, POFUT2, POGLUT2, POLD4, POLH, POLR1H, POLR2I, POMT1, POP5, POP7, PPARD, PPIB, PPP1R10, PPP1R1B, PPP3CA, PPP3R1, PPP6R2, PRAM1, PRELID3A,
PREPL, PRF1, PRIMPOL, PRKAG2, PRKAR1A, PRKD2, PRKG1, PRKRIP1, PRMT3, PRNP, PROKR1, PRR13, PRR3, PRR5, PRRC1, PRRC2B, PRTN3, PSD4, PSMB2, PSMB3, PSMG2, PSTPIP1, PSTPIP2, PTGDS, PTGIR,
PTGR2, PTGR3, PTGS1, PTPN1, PTPN7, PTPRH, PTS, PTTG1IP, PTX4, PWWP2B, PXK, PXN, RAB1A, RAB2B, RAB33A, RAB33B, RAB3GAP1, RAB3GAP2, RAB3IP, RAB4A, RABAC1, RAC1, RAC2, RAD9A, RAG2,
RALB, RAPGEF1, RASAL1, RASGRP3, RASGRP4, RASSF1, RBBP5, RBM25, RBM38, RBM4B, RBPJ, RCE1, RCN3, RCOR1, RCOR2, RETREG2, RETREG3, RFC2, RFC3, RGS1, RHOA, RHOB, RHOG, RHOT1, RHOV,
RIC8B, RICTOR, RIN3, RIPK1, RIPOR1, RIPPLY3, RMDN1, RNF135, RNF14, RNF141, RNF180, RNF41, RNFT1, RNPS1, RPL13, RPL27, RPP25, RPRD1B, RPS29, RPS6KA2, RPUSD2, RPUSD3, RRAGC, RRM1, RRP9,
RSPH1, RTKN, RUFY2, RWDD3, S100A13, S100PBP, SAA3P, SAMD14, SARAF, SASH3, SCARB1, SCARNA17, SCCPDH, SCGB3A1, SCML4, SCUBE1, SDCCAG8, SDF2, SDF2L1, SEC11C, SEC14L2, SEC22C, SEC23IP, SEC31A, SECISBP2,
SELENBP1, SELENON, SEMA4B, SEPSECS, SERGEF, SERPINB10, SERPINB11, SERTAD3, SESN1, SETD4, SETX, SFXN1, SFXN2, SGIP1, SH2B1, SH2D3C, SH3BGRL3, SH3KBP1, SHPK, SIAE, SIKE1, SIN3A, SIX3, SKA2, SKIL,
SLAMF1, SLAMF7, SLC15A3, SLC17A7, SLC22A8, SLC25A12, SLC25A24, SLC25A41, SLC25A5, SLC26A11, SLC29A1, SLC31A1, SLC34A3, SLC35B2, SLC35B4, SLC35E2A, SLC35F5, SLC37A1, SLC37A4, SLC39A7, SLC41A3, SLC44A3, SLC4A8, SLC6A12, SLC6A6,
SLC9A1, SLC9A9, SLC9D1, SLF2, SLX4, SMAD7, SMC1A, SMC3, SMC4, SNAP29, SNPH, SNX3, SOAT1, SOCS7, SOD2, SORBS3, SORT1, SOS1, SOX5, SPAG5, SPI1, SPOP, SPPL3, SPRED1, SPSB4,
SREBF1, SRSF4, SSBP2, SSBP3, SSH1, SSH2, ST3GAL1, ST7L, STAB1, STAG1, STARD10, STAT4, STIP1, STK11, STK25, STK40, STMN3, STX1A, STX1B, STX4, STYK1, STYX, SUFU, SUGCT, SUGP2,
SUMF2, SUN1, SUPT3H, SYF2, SYNRG, TADA1, TALDO1, TAOK3, TATDN2, TAX1BP1, TBC1D1, TBC1D23, TBC1D2B, TBCC, TBCK, TBL2, TBP, TCF25, TCF3, TCP11L2, TECR, TEF, TENT5B, TESMIN, TEX9,
TFEB, TFRC, TGFB1, TGFBI, TGIF2, THAP1, THAP6, THNSL1, THOC1, THUMPD3, TLE2, TLE3, TM2D2, TM6SF1, TM9SF1, TMBIM1, TMC4, TMC7, TMC8, TMCC1, TMCO1, TMED4, TMEM115, TMEM119, TMEM120B,
TMEM121, TMEM127, TMEM128, TMEM134, TMEM140, TMEM143, TMEM163, TMEM165, TMEM176A, TMEM198, TMEM219, TMEM38A, TMEM53, TMEM63A, TMEM72, TMPRSS9, TNF, TNFRSF13B, TNFRSF13C, TNFRSF21, TNFRSF9, TNIK, TNNC1, TNP2, TNS1,
TOB2, TOMM34, TOMM6, TOP2B, TOR1A, TOR1AIP2, TOX2, TPD52L1, TPM4, TPP2, TPR, TRAPPC1, TRAPPC3, TREM1, TREML1, TREML2, TRIAP1, TRIM15, TRIM56, TRIM8, TRPV2, TRRAP, TSC22D2, TSEN2, TSPAN2,
TSPAN32, TSPAN4, TSPYL1, TSSC4, TTC7A, TTLL10, TUBA8, TUBB2A, TUSC3, TUT4, TXNIP, UBALD2, UBASH3A, UBE2A, UBE2D3, UBE2F, UBE2H, UBE2I, UBE2Q1, UBE3C, UBN2, UBR3, UBXN1, UBXN11, UCHL5,
UFSP2, UNC119B, UNC13A, UNKL, USHBP1, USP10, USP19, USP2, USP20, USP37, USP38, USP39, USP40, USP49, USPL1, VARS1, VASH2, VAV1, VDAC1, VIM, VKORC1, VPS36, VPS37A, VPS52, VRK3,
WDR7, WDR75, WDR91, WWC1, XPNPEP3, XPO1, XPO5, XRN1, XRRA1, YARS1, YBX2, YIF1A, YIF1B, YIPF4, YJU2, YLPM1, YME1L1, ZAP70, ZBTB14, ZBTB17, ZBTB45, ZC3H12A, ZC3H4, ZC3H6, ZC3H7A,
ZCCHC2, ZCCHC4, ZDHHC5, ZEB2, ZFAND2B, ZFP1, ZFP28, ZFP36L2, ZFPM1, ZFR, ZGPAT, ZKSCAN5, ZNF18, ZNRF4, ZSCAN22, ZW10, ZYX, ZZEF1

Experiment (factor, PMID, method, cell type, species): MEIS1 20887958 CHIPSEQ HPC7 MOUSE
